Organism: Homo sapiens
Source: ChEA3 tissue library, skin
Content: genes co-expressed with the factor in samples of this tissue

Co-expressed genes (300):
ARL14, CCL3L1, ZMYND15, CCL3L3, CTC-479C5.6, CLDN4, TRIM51, FAM187B2P, RASSF10, IRGC, CYMP, LELP1, GAS2L2, TRBV6-9, LLNLR-271C9.1, CEBPE, PHGR1, MEIOSIN, CYP1A1, PLAAT2, FGF19, SPRED1, FOXA1, WNT9A, SMOX,
MMP28, C1orf116, CTSH, ALPG, FBP1, RP11-95M15.2, IGKV1OR2-2, HS3ST2, TMCC3, RP11-342M1.7, PRR15, RNF224, ALPP, NCF2, RNF175, RP11-402P6.9, SRMS, RP3-431A14.4, CLDN7, GPX2, IFNL1, GJB4, TRAF4, SNX10, PDP1,
ARTN, RP11-365P13.6, NEURL3, HSPA6, SRD5A3P1, IGFL1P1, CRIP1P3, KPNA7, DNAJB3P, NHLRC1, RP11-344A7.1, SLC25A47P1, KCNA10, ST14, UBD, TRBV7-7, CXCL16, IFNL3, PMAIP1, P2RY12, IRF6, TACSTD2, IFNL2, SERPINB2, MIA,
UPK3B, ATF3, KCTD11, HAS3, TRIB1, CLTRN, KCNK1, IRF7, OR9G9, MISP, PHLDA2, SNCG, KRTAP13-2, TBC1D3P7, BAALC, SOX15, APH1A, F2RL1, DCT, RP11-432M8.8, TNFAIP3, GLTPD2, MRPL42P4, TPT1, PHLDA1,
DUOX2, TICAM1, OTOP2, PGBDF, UMODL1, TLCD1, LSR, CACNG6, SLC25A47, MYH16, SSH3, DDX28, CD70, MMP13, SERP1, OR2I1, IFNB1, VGLL2, SLC25A25, PRNP, UGT1A6, FOSL1, BIK, LRRC74A, NRARP,
RP11-402P6.15, ACTL10, KRT17, ZNF861P, GALNT12, ZNF296, IL33R, IER2, HBEGF, C1orf74, AC006262.11, TJP3, SHISA2, BMP2, YRDC, KIAA0040, NCF1C, DHDH, TSPAN15, KDM6B, TRBV6-8, GALE, BTG2, PTGER4, TNFSF9,
FERMT1, CXCL10, MAGEA9, OPN3, CYB5R1, VWA5B2, EHD4, TEX28, THEM6, ELMO3, APOBEC3A, TMEM102, USP43, SLC6A15, RASD1, NOXA1, EFNB1, GJB3, ABTB2, CITED4, CRB3, CALR4P, AMN, IFIT2, METRN,
CCL4L2, JOSD1, RP11-402P6.13, ADAMTS15, ITPKC, SLC4A11, GKN2, RPE65, MYC, TNFRSF10A, PROSER2, TLNRD1, NMB, AC234582.1, PRKAG3, ESRRA, RP11-779O18.2, TSPAN3, PCDH1, GPRC5C, OASL, BCL2L11, UGT1A3, SLC1A3, ASB2,
PPP1R15A, BBLN, ADAM8, S1PR4, PDLIM4, ALDH1A3, PRSS41, RPS17, OR2C3, CST3, SREBF1, IL23A, RP11-547M24.1, ABHD16B, OR10S1, CAPG, PRAME, BTG1, RP11-382A18.3, RP11-799D4.1, IL1RN, LRRC61, TSPAN1, LIPG, WNT10A,
GJB1, AQP12B, TNFRSF21, ATP5MC1P1, SPATA2L, SEMA4B, HSD3B2, ABHD3, SERPINB5, SOCS1, RNF19B, MCL1, HCAR2, TRIM31, UGT1A4, PRR9, NSMF, LTC4S, CHTF8, RP11-766F14.2, CBX4, CDH3, LCN1P1, PACSIN3, ARRDC1,
RPL4, ZNF697, MPPED2, GPR153, FPGS, AL450992.6, SOX9, KRT8, SYNGR2, RGS20, GADD45A, OR10AC1, EFNA1, HSD17B8, SFN, C11orf91, B2M, RP11-514P8.6, CNKSR1, RETSAT, LRRC8A, PTHLH, TMEM129, RPL30, RP11-88I21.1,
EPHB3, DUSP4, NAPRT, CBLC, CRIP1, PRRG2, CARD11, RPS6KA1, PITPNM1, MYO1E, CDC50B, TNK1, RP11-763B22.3, AC003682.17, PLXNA2, HORMAD1, CST9L, TM9SF2, RP11-402P6.12, NFKBIE, OR4C6, PYURF, PHLDA3, GARIN4, TJP2

Transcription factor: TSC22D1 (TSC22 domain family member 1)
